# abnormal aortic valve cusp morphology

Organism: Mus musculus
Source: Mouse Genome Informatics, Mammalian Phenotype annotations of single-gene genotypes

any structural anomaly of the three fibrous triangular components and associated flap of the aortic valve

Genes whose perturbation gives this phenotype (12):
- Ackr3 (atypical chemokine receptor 3): Ackr3<tm1.1Fma>/Ackr3<tm1.1Fma> PMID:17804806; Ackr3<tm1.1Fma>/Ackr3<+> PMID:17804806
- Adamts19 (ADAM metallopeptidase with thrombospondin type 1 motif 19): Adamts19<tm4b(EUCOMM)Wtsi>/Adamts19<tm4b(EUCOMM)Wtsi> PMID:31844321; Adamts19<tm4a(EUCOMM)Wtsi>/Adamts19<tm4a(EUCOMM)Wtsi> PMID:31844321
- Cyp26b1 (cytochrome P450, family 26, subfamily b, polypeptide 1): Cyp26b1<em1Oncl>/Cyp26b1<em1Oncl> PMID:35364055
- Ehbp1l1 (EH domain binding protein 1-like 1): Ehbp1l1<tm1a(EUCOMM)Wtsi>/Ehbp1l1<tm1a(EUCOMM)Wtsi>
- Foxc1 (forkhead box C1): Foxc1<tm1Blh>/Foxc1<tm1Blh> PMID:10479458
- Gata5 (GATA binding protein 5): Gata5<tm1.2Nemr>/Gata5<tm1.2Nemr> PMID:21633169
- Hey2 (hairy/enhancer-of-split related with YRPW motif 2): Hey2<tm1Kkb>/Hey2<tm1Kkb> PMID:15297376
- Klf3 (Kruppel-like transcription factor 3 (basic)): Klf3<m1Cmhd>/Klf3<+> PMID:23874215
- Ltap1 (lipid transport auxiliary protein 1): 4933434E20Rik<tm1a(EUCOMM)Wtsi>/4933434E20Rik<tm1a(EUCOMM)Wtsi>
- Pierce1 (piercer of microtubule wall 1): Pierce1<tm2b(EUCOMM)Wtsi>/Pierce1<tm2b(EUCOMM)Wtsi>
- Setd5 (SET domain containing 5): Setd5<tm1a(EUCOMM)Wtsi>/Setd5<+>
- Sh3pxd2a (SH3 and PX domains 2A): Sh3pxd2a<tm1b(EUCOMM)Wtsi>/Sh3pxd2a<tm1b(EUCOMM)Wtsi>

Further genes annotated to more specific terms (37):
Adam17, Adam19, b2b1297Clo, b2b3121Clo, Camsap3, Capza2, Chst11, Chtop, Col4a2, Cybb, Cyfip2, Efna1, Egr2, Ets1, Gata4, Hoxa1, Idua, Kctd15, Matr3, Nfatc1, Nkx2-5, Nos3, Notch1, Ntf3, Pcdha9,
Plce1, Rbpj, Slc5a7, Sos1, Spp1, Tgfb2, Tnf, Trim45, Tulp4, Vgll4, Wrn, Xlch

Identifier: MP:0010595
Synonyms: abnormal aortic valve leaflet morphology
Parent terms: is a abnormal aortic valve morphology
Child terms with annotated genes: bicuspid aortic valve (25); thick aortic valve cusps (21); unicuspid aortic valve (1); absent aortic valve cusps (1); calcified aortic valve cusp (3)
